# AGGCUAG

Organism: Rattus norvegicus
Source: miEAA, miRBase Seed family mature

microRNAs (1):
rno-miR-3099
